Organism: Homo sapiens
Source: Harmonizome
Sets of proteins targeted by drugs by data aggregation

## AFURESERTIB HYDROCHLORIDE
Genes: AKT2, AKT3, AKT1

## OLENDALIZUMAB
Genes: C5

## CHLOROBENZILATE
A diarylmethane that has formula C16H14Cl2O3. (Chemical Entities of Biological Interest Ontology, CHEBI_34626)
Genes: AR

## FUROSPONGOLIDE
Genes: ARNT, HIF1A

## MIMOPEZIL
Genes: ACHE

## TARANABANT
Genes: CNR1, CNR2, ADRB1, ADRB2

## VPC171
Genes: ADORA1

## BAY-320
Genes: BUB1

## SORBINIL
An azaspiro compound having a monofluoro-substituted chromane skeleton spiro-linked to an imidazolidinedione ring. (Chemical Entities of Biological Interest Ontology, CHEBI_102029)
Genes: AKR1B1, NFKB2, RELA, NFKB1

## CP-122288
Genes: HTR1D, HTR1B

## MEPANIPYRIM
A member of the class of aminopyrimidines that is N-phenylpyrimidin-2-amine carrying additional methyl and 1-propynyl substituents at positions 4 and 6 respectively. A fungicide used to control a wide range of diseases including grey mould on strawberries, tomatoes and cucumabers, and scab on apples and pears. (Chemical Entities of Biological Interest Ontology, CHEBI_6751)
Genes: NFE2L2, AR

## MIRIDESAP
Genes: APCS

## FOSAMPRENAVIR
Genes: CYP3A4

## THYROGLOBULIN
Genes: B2M, IL1B, BDNF

## LY2886721
Genes: BACE1

## TRIAZINATE
Genes: APP

## ANAMORELIN
Genes: GLA, GHSR

## XPC-7224
Genes: SCN8A

## LICOISOFLAVONE A
Genes: BRS3

## SODIUM AZIDE
The sodium salt of hydrogen azide (hydrazoic acid). (Chemical Entities of Biological Interest Ontology, CHEBI_278547)
Genes: ALDH1A1

## Z-YVAD-FMK
Genes: CASP1

## NINGETINIB
Genes: FLT3, MERTK, AXL, MET, KDR

## PITOLISANT
Genes: HRH3, HRH2, HRH4, HRH1, CYP2D6

## DIFLORASONE DIACETATE
The 17,21-diacetate derivative of diflorasone. It is used topically for its anti-inflammatory and antipruritic properties in the treatment of various skin disorders. (Chemical Entities of Biological Interest Ontology, CHEBI_31483)
Genes: PLA2G1B, ANXA1, NR3C1, NFE2L2, AR

## PROADIFEN HYDROCHLORIDE
Genes: ATXN2, KCNH2, CYP3A4, AR

## XMP-629
Genes: BPI

## CP734432
Genes: PTGER4

## ICOTINIB
Genes: EGFR, CYP2C19

## OXPRENOLOL HYDROCHLORIDE
Genes: ADRB1, ADRB2

## IRETOL
Genes: TDP1, APEX1, POLK


Collection: DGIdb Drug Targets 2026
